# THAP4 (THAP domain containing 4)

Organism: Homo sapiens
Source: ChEA3 tissue library, other lower GI
Content: genes co-expressed with the factor in samples of this tissue

Co-expressed genes (300):
PGAP6, LPCAT3, ERP29, TPI1, ARSA, LSM4, CDK16, GYS1, WFS1, ECHS1, NME4, PRDX5, ADAM15, SLC35A4, PTPA, TMEM141, PPM1G, CYB5A, CIB1, DYNC2I2, PYCR1, TALDO1, ANKRD35, DCXR, CFL1,
TUBB4B, COASY, BUD23, AUP1, TMSB10, CNPY3, DPP3, PSMC5, THEM6, PHB1, PTOV1, MRPL28, NOP10, BSCL2, S100A11, STRA13, SGSM3, MAN1B1, PCBD1, PSMC3, CDC37, ATP6V0B, PRKCSH, GPS1, PMVK,
SF3B5, TRPT1, HINT1, P4HTM, XAB2, PPP1CA, HMOX2, NDUFC2, NDUFC2-KCTD14, GUK1, PPP2R1A, RUVBL2, COA3, ARL4D, CXXC1, FDFT1, RNF167, DEAF1, GPAA1, EDF1, SLC25A1, BAIAP2, SRP14, FBXW9, TSTD1,
COPE, FKBP8, LONP1, NMRAL1, PNKD, ZNF282, ZDHHC12, CHMP2A, ATP5MC2, NUDC, SPRYD3, TRMT2A, PIH1D1, LYPLA2, TMEM219, BLOC1S1, MED16, MCRS1, FLOT1, BCAP31, BCAT2, GIPC1, CORO1B, TRAPPC6A, RABGGTA,
CIRBP, LMAN2, ARRDC1, GNB2, POLR2J, TRAP1, SLC25A11, OAZ1, RPL27A, SHARPIN, ERGIC3, TMEM129, PUF60, CKB, PSMD13, NDUFA13, TMEM205, NAGLU, PPIB, DNAL4, COX6A1, HDDC3, PHYHD1, GFUS, NSDHL,
GPR108, ATP6V0D1, UFC1, PMM1, MRFAP1, GSTP1, DNASE2, CCDC22, PSMB5, COX6B1, C19orf53, TK1, SEC13, ZNRD2, LRWD1, MVK, PHLDA3, TIMM17B, SDR39U1, COX8A, SAP18, LMF2, MOB2, ELOVL1, EIF4EBP3,
PSMA7, DPM3, NR1H2, SPAG4, NAA10, ZFPL1, TEX264, GNG5, FAM234A, GMPPB, SLC75A1, TUBG1, RBCK1, MRPL14, SDF2L1, ALG12, LAMTOR2, SMDT1, BOLA2B, RPS25, COA8, PSMD4, DHPS, TUFM, ATRAID,
RPS19BP1, TMEM222, DDX39A, AURKAIP1, SGTA, SF3B2, MTFP1, RASSF4, CIAO2B, SSR4, COX7C, CD151, AHSA1, OGFOD3, NAPA, YIPF3, ALPL, APRT, DYNLRB1, ZNF787, SUFU, BCKDK, NDUFC1, GMPPA, EBP,
CLTA, MBD3, DDT, TCEA3, SSNA1, EIF3I, SPOUT1, IPO13, TXNDC17, EIPR1, COX4I1, YDJC, CD99, ATP5IF1, TECR, MUC1, ARF5, WDR13, TP53I3, PPP1R7, DDRGK1, ATP5MG, C11orf98, CD2BP2, THAP7,
PSMB7, STYXL1, DYNLL1, STIP1, CREB3L1, JTB, SNRPC, TUT1, ARFIP2, MIEN1, NDUFS5, PRDX6, COX7A2, NPDC1, NUDCD3, ATP5MF, FASTK, ATP5MC1, ZFYVE19, ATP6V0E2, HS6ST1, PSMB4, MYL6B, PRPF6, RNF181,
VPS4A, MRPL20, UCK1, DPP7, INO80E, IFI27L1, POLR2E, CHID1, MDH2, GSTZ1, POLR2H, EMC10, SLC2A4RG, CRACR2B, MYDGF, ASPSCR1, IFI27, MRPL51, SNRPB, FKBP2, SNU13, IDH3G, YJU2B, ID3, NDUFA7,
MTG1, STXBP2, MGMT, MRPL53, NDUFB8, CHCHD2, UQCR10, TRIM28, ADRM1, ACP1, SELENOW, CHLSN, PTRHD1, TRAPPC3, RAD9A, DDA1, BTF3, FMC1, MEA1, COX17, MRPL23, WFDC2, NUDT22, PRDX4, GOLGA2
